# lymphocyte migration

Organism: Homo sapiens
Source: miEAA, miRPathDB GO Biological process mature

microRNAs (10):
hsa-miR-199a-5p hsa-miR-155-5p hsa-miR-223-3p hsa-miR-451a hsa-miR-146a-5p hsa-miR-1255b-5p hsa-miR-1255a hsa-miR-206 hsa-miR-31-3p hsa-miR-126-3p
